Johanson-Blizzard syndrome
Mus musculus, Alliance of Genome Resources disease annotations

A syndrome that involves abnormal development of the pancreas, nose and scalp, with mental retardation, hearing loss and growth failure. It is inherited in an autosomal recessive manner.

Identifier: DOID:14694
Synonyms: ectodermal dysplasia-exocrine pancreatic insufficiency; JBS; malabsorption-ectodermal dysplasia-nasal alar hypoplasia; nasal alar hypoplasia, hypothyroidism, pancreatic achylia, and congenital deafness; nasal alar hypoplasia, hypothyroidism, pancreatic achylia, congenital deafness
Parent terms: is a autosomal recessive disease; is a sensorineural hearing loss; is a imperforate anus; is a intellectual disability; is a exocrine pancreatic insufficiency; is a hypothyroidism; is a ectodermal dysplasia; is a syndrome; is a Growth Disorders
Evidence codes: IEA electronic annotation; TAS traceable author statement

Associated genes (1):
- Ubr1 (ubiquitin protein ligase E3 component n-recognin 1): implicated, TAS (Ubr1<tm1Avar>) PMID:16311597 | implicated via orthology, IEA based on UBR1 (Hsa)
